T cell activation
Homo sapiens, PANTHER Pathway, Enrichment Map gene sets

Identifier: P00053

Genes (60):
- AKT1 (AKT serine/threonine kinase 1)
- AKT2 (AKT serine/threonine kinase 2)
- AKT3 (AKT serine/threonine kinase 3)
- ARAF (A-Raf proto-oncogene, serine/threonine kinase)
- BRAF (B-Raf proto-oncogene, serine/threonine kinase)
- CALM1 (calmodulin 1)
- CD247 (CD247 molecule)
- CD28 (CD28 molecule)
- CD3D (CD3 delta subunit of T-cell receptor complex)
- CD3E (CD3 epsilon subunit of T-cell receptor complex)
- CD3G (CD3 gamma subunit of T-cell receptor complex)
- CD80 (CD80 molecule)
- CD86 (CD86 molecule)
- CDC42 (cell division cycle 42)
- CHUK (component of inhibitor of nuclear factor kappa B kinase complex)
- FOS (Fos proto-oncogene, AP-1 transcription factor subunit)
- GRAP2 (GRB2 related adaptor protein 2)
- HRAS (HRas proto-oncogene, GTPase)
- IKBKB (inhibitor of nuclear factor kappa B kinase subunit beta)
- ITPR1 (inositol 1,4,5-trisphosphate receptor type 1)
- JUN (Jun proto-oncogene, AP-1 transcription factor subunit)
- LAT (linker for activation of T cells)
- LCK (LCK proto-oncogene, Src family tyrosine kinase)
- LCP2 (lymphocyte cytosolic protein 2)
- MAP2K1 (mitogen-activated protein kinase kinase 1)
- MAP2K2 (mitogen-activated protein kinase kinase 2)
- MAP3K1 (mitogen-activated protein kinase kinase kinase 1)
- MAPK1 (mitogen-activated protein kinase 1)
- MAPK3 (mitogen-activated protein kinase 3)
- MAPK8 (mitogen-activated protein kinase 8)
- MAPK9 (mitogen-activated protein kinase 9)
- NCK1 (NCK adaptor protein 1)
- NCK2 (NCK adaptor protein 2)
- NFKBIA (NFKB inhibitor alpha)
- NRAS (NRAS proto-oncogene, GTPase)
- PAK1 (p21 (RAC1) activated kinase 1)
- PAK2 (p21 (RAC1) activated kinase 2)
- PAK3 (p21 (RAC1) activated kinase 3)
- PIK3C3 (phosphatidylinositol 3-kinase catalytic subunit type 3)
- PIK3CA (phosphatidylinositol-4,5-bisphosphate 3-kinase catalytic subunit alpha)
- PIK3CB (phosphatidylinositol-4,5-bisphosphate 3-kinase catalytic subunit beta)
- PIK3CD (phosphatidylinositol-4,5-bisphosphate 3-kinase catalytic subunit delta)
- PIK3CG (phosphatidylinositol-4,5-bisphosphate 3-kinase catalytic subunit gamma)
- PIK3R1 (phosphoinositide-3-kinase regulatory subunit 1)
- PIK3R2 (phosphoinositide-3-kinase regulatory subunit 2)
- PIK3R3 (phosphoinositide-3-kinase regulatory subunit 3)
- PLCG1 (phospholipase C gamma 1)
- PPP3CA (protein phosphatase 3 catalytic subunit alpha)
- PPP3CB (protein phosphatase 3 catalytic subunit beta)
- PPP3CC (protein phosphatase 3 catalytic subunit gamma)
- PRKCQ (protein kinase C theta)
- PTPRC (protein tyrosine phosphatase receptor type C)
- RAC1 (Rac family small GTPase 1)
- RAF1 (Raf-1 proto-oncogene, serine/threonine kinase)
- SOS1 (SOS Ras/Rac guanine nucleotide exchange factor 1)
- SOS2 (SOS Ras/Rho guanine nucleotide exchange factor 2)
- VAV1 (vav guanine nucleotide exchange factor 1)
- VAV2 (vav guanine nucleotide exchange factor 2)
- VAV3 (vav guanine nucleotide exchange factor 3)
- ZAP70 (zeta chain of T cell receptor associated protein kinase 70)
